# ZBTB8A (zinc finger and BTB domain containing 8A)

Organism: Homo sapiens
Source: ChEA3 tissue library, urinary
Content: genes co-expressed with the factor in samples of this tissue

Co-expressed genes (300):
ZNF713, GABPB2, AP006285.1, AP006285.2, ZBTB25, CA5A, RP11-229P13.2, PRR27, DZANK1, MORN3, CHST12, AL360294.1, PMCHL1, ZNF382, PSPN, PLA2G2C, EIF3EP2, GMEB1, RPS6P20, AC111200.2, ZNF766, FCAR, METTL2B, RP5-859M6.1, DNAJC5B,
TLCD2, IDO2, AP1M1, YIPF4, SLC35E3, STMND1, RP11-1016B18.1, IZUMO2, TRAPPC2, IZUMO1, RP11-286N22.8, SPATA31C1, AC009967.3, ORAI2, AC105339.1, DAPK2, IL40, YWHAQP5, AMD1P4, SPRYD4, FAM177A1, TSLIG3C, GFI1B, ZNF70, RPP14,
TSPAN10, MTND2P12, STKLD1, ZNF445, RSPH10B2, RP11-820K3.3, SLC36A3, GATD1, MTND4P30, C17orf75, ADGRD2, DAND5, ZDHHC24, TRIM73, AC005176.2, RP11-333E13.4, AGO3, OPA3, CA6, FUT2BP, DUSP28, P2RX5-TAX1BP3, BCAS4, COX6B2, ZNF383,
AC010287.1, AC016712.1, PDILT, CYB561A3, RP11-77H9.1, LRRC36, HAMP, ST3GAL2, VENTXP4, AC092933.4, PRAM1, AC110926.4, C9orf85, FAM227A, RP11-266I3.1, TBXA2R, TYW5, ZBTB8B, FBXL20, BEND2, NPAP1P3, ZNF7, PRXL2C, TSLIG1, MTPAP,
NOL9, ARHGAP42P4, HMGB1P8, TNFRSF9, TMEM68, RP5-961K14.2, AKR1D1, RP11-270M14.1, ASB18, PCBD2, LY6G5C, GTF2IP11, RP11-1348G14.1, FBXO43, PLCXD1, CRX, DNAAF6, ZNF599, ZNF557, TRPC5, ZNF829, CTRC, AACS, ARHGAP42P5, GPR12,
DRC8, WDR31, ANKLE2, PNLIPP1, RP11-648O15.1, HEMK1, TMEM192, MTND1P10, WDR73, C1orf167, MPIG6B, CSF2RA, GCNA, FAM131A, RAD51D, ZNF90P3, TRIM72, TCEANC, LAT2, RP11-34P1.1, FLJ42102, GPN2, TAF8, HSCB, PSMD9,
RP11-483G21.3, RPS6KA5, ZNF431, IRGQ, HINFP, SCAND2P, HMGB1P39, EFCAB11, XXBAC-BCX105G6.12, RP11-347J14.4, NSRP1, C5AR2, ZNF789, ART3, BRDT, PANO1, PTGES3L, SPATA21, SLC19A4P, HEATR9, MYL10, AL354828.1, CCDC38, C15orf40, DRAXIN,
ISLR2, TM2D1, RP11-444E17.6, ABCB9, LRRD1, NOTO, ZNF674, TRUB2, MDM4, NBR2, NANOG, LRIG2, KLHL33, RP13-130D24.1, ARPIN, ZNF891, NLRP12, SLC5A5, RILPL1, TMEM67, FBXO48, PEX26, FANCD2OS, CTD-3105H18.14, RPL21P135,
SWSAP1, KCNJ14, FCRL2, SPACA7, NRDE2, LY6G5B, AC068044.1, ING5, ZNF101, GEMIN6, TRAPPC5, CTD-2521M24.4, DNAAF1, CCL16, IL12RB1, RSPH3, CABP4, IAPP, TRMT10B, KLK10, RP3-499B10.3, EXOSC6, ZNF639, AC074019.2, RBM23,
RP11-606M12.1, AL354828.2, TERB2, TMC1, TMEM239, ESCO1, NPAP1P2, PCSK7, KCNK6, MPV17L, RP11-449H3.1, MPLKIP, ZNF136, MILR1, ATP6V0A2, GRM6, NT5DC3, LINC02210, COX18, CEP19, ZNF556, RP11-597G23.1, VTI1A, ZNF793, SETDB2,
FAM221A, NKAP, ARL5C, UQCRHL, COG8, OR1AB1P, RP1-296G17.3, FTLP10, ZNF716, GOSR1, LETM2, PRR23C, KRT8P29, CFAP300, PAAF1, EXD1, RP11-570L14.1, OPRD1, RP11-44F14.1, TBC1D27P, RPL7AP65, POMT2, NUP210L, A1BG, AC073551.1,
DFFB, TERB1, GATAD1, MTO1, ETF1P2, SH2D3A, FRRS1L, RP4-701O16.5, CFAP97D1, SNRPD1, PBOV1, HIF1AN, AC007325.1, PADI4, CIBAR1P2, AP5S1, RPL30P11, GTF2IRD2, C2orf80, USHBP1, MED28, APOF, TTLL10, SPN, TRIM59
